Organism: Homo sapiens
Source: Enrichr library Rare Diseases AutoRIF ARCHS4 Predictions
Set type: genes associated with a disease
Resource: https://amp.pharm.mssm.edu/geneshot/

Genes (200):
ABCA7 ABCD1 ACAA1 ACSL1 ACSM5 ALAD ALB ALDH4A1 AMPD3 ANAPC2 ANK1 ANXA11 AP1B1 AP5B1 AP5Z1 APH1A APOA5 APOC1 APOC4-APOC2 ARAP1 ARG1 ARHGAP4 ARHGEF2 ARRB2 ASGR2
ATF5 ATXN2L BAG6 BCL2L1 BCL3 BLVRB C2 C8A C8B CD68 CEBPB CERS2 CFB CLASRP CLCN7 CMTR1 CPB2 CREG1 CSK CTDSP1 CTSD CTSZ CYBA CYP27A1 CYP2C9
DCAF15 DENND4B DNM2 DOT1L DPP7 EFHD2 EHBP1L1 EHD1 ELF4 ELL EMILIN2 EML3 EPB42 ERMAP F2 FBRS FCGRT FERMT3 FGB FTCD FURIN GAA GAK GLYCTK GNAI2
GNB2 GRAMD1A GRINA GRK2 GRK6 GRN GUCD1 GYPC HBM HCK HPR HPS1 IKBKG IRF5 ISY1-RAB43 ITIH1 ITIH4 KEL KHNYN KLF13 LAMP1 LAPTM5 LGALS9 LILRB2 LRP10
MAFG MAN2B1 MAP2K3 MAP3K11 MAPKAPK2 MAT1A MBL2 MED25 MGAT1 MOB3C MOGS MPP1 MYO9B NADK NFKB2 NINJ1 NPL NRROS NUCB1 OGFR ORM2 OSCAR OSGIN1 PACSIN2 PARP10
PCK2 PCYT2 PIK3R5 PILRA PIM1 PKLR PLEKHM2 PLEKHO2 PLG PNPLA6 POR PPP6R1 PRKCD PROC PSAP RAB35 RAB3IL1 RAB5C RBM38 RELB REXO1 RHOG RILP RIN3 RP5-966M1.6
RPS6KA1 RXRA SBNO2 SDF4 SEPTIN9 SERPINF2 SH3BP1 SIGLEC1 SLC15A3 SLC22A1 SLC38A10 SLC43A3 SLC66A2 SPI1 SQOR STAT5A STAT6 STK11 STK40 STOM STXBP2 SUN2 TAL1 TCIRG1 TFR2
TGFB1 TICAM1 TLN1 TMBIM1 TMEM127 TMEM259 TMEM63B TNFRSF14 TNFRSF1B TNIP1 TOM1 TPP1 TRIM10 TRIM25 TSPO2 TYK2 TYMP UNC13D UNC93B1 UPF1 USF2 VASP WDR81 WDTC1 XAB2

Set: Thalassemia
